# asparaginase activity

Organism: Pseudomonas aeruginosa PAO1
Source: Gene Ontology annotations
Aspect: molecular function
Evidence codes: IBA biological aspect of ancestor; IEA electronic annotation

Catalysis of the reaction: L-asparagine + H2O = L-aspartate + NH4+.

Genes annotated directly (2):
- ansA (L-asparaginase I): enables, IBA; IEA
- ansB (glutaminase-asparaginase): enables, IEA; IBA

Identifier: GO:0004067
Parent terms: is a amidase activity
